# Cytomegalovirus colitis

Organism: Homo sapiens
Source: Human Phenotype Ontology gene annotations

Infection and inflammation of the colon caused by cytomegalovirus (CMV) infection that occurs in the context of unusual susceptibility to infection.

Genes with this phenotype in their diseases (1):
- RFXANK (regulatory factor X associated ankyrin containing protein): MHC class II deficiency 2 (OMIM:620815, 4/16)

Identifier: HP:0033431
Synonyms: CMV colitis
Parent terms: is a Opportunistic viral infection; is a Unusual cytomegalovirus infection; is a Unusual viral colitis
